Organism: Homo sapiens
Source: miEAA, GO Annotations indirect mature

microRNAs (112):
hsa-miR-6891-3p, hsa-miR-3689a-3p, hsa-miR-6742-3p, hsa-miR-3132, hsa-miR-6788-5p, hsa-miR-485-5p, hsa-miR-4728-5p, hsa-miR-4537, hsa-miR-1273h-5p, hsa-miR-1343-3p, hsa-miR-5186, hsa-miR-4722-3p, hsa-miR-6779-5p, hsa-miR-6851-5p, hsa-miR-124-3p, hsa-miR-6516-5p, hsa-miR-450a-1-3p, hsa-miR-4770, hsa-miR-6746-5p, hsa-miR-5571-5p, hsa-miR-1229-5p, hsa-miR-3663-5p, hsa-miR-1271-3p, hsa-miR-3689c, hsa-miR-3689b-3p,
hsa-miR-1976, hsa-miR-7160-5p, hsa-miR-665, hsa-miR-550a-5p, hsa-miR-6829-3p, hsa-miR-6513-5p, hsa-miR-6780a-5p, hsa-miR-3149, hsa-miR-6771-5p, hsa-miR-6499-3p, hsa-miR-664a-5p, hsa-miR-6799-5p, hsa-miR-6840-3p, hsa-miR-6747-3p, hsa-miR-320a-3p, hsa-miR-6791-3p, hsa-miR-7106-5p, hsa-miR-6737-5p, hsa-miR-6852-5p, hsa-miR-4735-5p, hsa-miR-6861-5p, hsa-miR-4708-5p, hsa-miR-7977, hsa-miR-4664-5p, hsa-miR-6131,
hsa-miR-5692a, hsa-miR-4651, hsa-miR-6134, hsa-miR-1247-3p, hsa-miR-6807-5p, hsa-miR-4701-5p, hsa-miR-4683, hsa-miR-197-5p, hsa-miR-940, hsa-miR-3122, hsa-miR-30c-1-3p, hsa-miR-6874-5p, hsa-miR-6819-5p, hsa-miR-590-3p, hsa-miR-661, hsa-miR-6765-3p, hsa-miR-383-3p, hsa-miR-3689d, hsa-miR-4327, hsa-miR-541-5p, hsa-miR-143-3p, hsa-miR-6727-3p, hsa-miR-6890-5p, hsa-miR-6880-5p, hsa-miR-7846-3p,
hsa-miR-3913-5p, hsa-miR-4649-3p, hsa-miR-6884-5p, hsa-miR-4478, hsa-miR-660-3p, hsa-miR-939-3p, hsa-miR-3116, hsa-miR-1827, hsa-miR-6808-5p, hsa-miR-608, hsa-miR-4722-5p, hsa-miR-8070, hsa-miR-6785-5p, hsa-miR-6500-5p, hsa-miR-6783-3p, hsa-miR-483-3p, hsa-miR-3929, hsa-miR-149-3p, hsa-miR-1228-5p, hsa-miR-1228-3p, hsa-miR-6072, hsa-miR-1292-3p, hsa-miR-4794, hsa-miR-30c-2-3p, hsa-miR-6893-5p,
hsa-miR-30b-3p, hsa-miR-887-5p, hsa-miR-550a-3-5p, hsa-miR-6883-5p, hsa-miR-6812-5p, hsa-miR-342-5p, hsa-miR-6088, hsa-miR-944, hsa-miR-4633-3p, hsa-miR-455-3p, hsa-miR-4775, hsa-miR-6747-5p

microRNA set: ANPR-A receptor complex (GO:1990620)
